Organism: Homo sapiens
Source: miEAA, GO Annotations indirect mature

microRNAs (29):
hsa-miR-4662a-5p, hsa-miR-661, hsa-miR-483-5p, hsa-miR-6832-5p, hsa-miR-3622b-3p, hsa-miR-1226-3p, hsa-miR-1915-5p, hsa-miR-411-5p, hsa-miR-4437, hsa-miR-6765-3p, hsa-miR-6872-3p, hsa-miR-10a-5p, hsa-miR-193b-5p, hsa-miR-4674, hsa-miR-124-3p, hsa-miR-4433a-5p, hsa-miR-3116, hsa-miR-3149, hsa-miR-3622a-3p, hsa-miR-4690-3p, hsa-miR-6504-5p, hsa-miR-29a-5p, hsa-miR-7856-5p, hsa-miR-1224-3p, hsa-miR-562,
hsa-miR-5685, hsa-miR-3200-3p, hsa-miR-1303, hsa-miR-3064-5p

microRNA set: N-terminal peptidyl-proline dimethylation (GO:0018016)
